Set: regulation of nervous system process
Species: Homo sapiens
Database: Harmonizome dataset GO Biological Process Annotations 2025
Link: http://amigo.geneontology.org/amigo/term/GO:0031644
Set type: biological process
Association: gene-biological process associations from curated gene annotations
Measurement: association by literature curation

Genes (9):
SCO2, TMEM108, HTR2C, CHRFAM7A, ROCK2, SLC8A3, APP, SLC8A2, NANOS3
